dowling-degos disease
Homo sapiens, DisGeNET, all sources

UMLS: C3714534
Class: Disease or Syndrome

Score 0.3 or more (5):
KRT5, POFUT1, POGLUT1, PSENEN, ADAM10

Score below 0.1, mostly text-mined (48):
- CFH (complement factor H)
- ACAN (aggrecan)
- DCT (dopachrome tautomerase)
- IL1B (interleukin 1 beta)
- RANBP2 (RAN binding protein 2)
- TNF (tumor necrosis factor)
- TRP-AGG2-6 (tRNA-Pro (anticodon AGG) 2-6)
- TYRP1 (tyrosinase related protein 1)
- TBPL1 (TATA-box binding protein like 1)
- CFHR5 (complement factor H related 5)
- ANG (angiogenin)
- SERPINA6 (serpin family A member 6)
- COL9A2 (collagen type IX alpha 2 chain)
- COL9A3 (collagen type IX alpha 3 chain)
- COMT (catechol-O-methyltransferase)
- CSF1 (colony stimulating factor 1)
- CCN2 (cellular communication network factor 2)
- CTNNB1 (catenin beta 1)
- DDT (D-dopachrome tautomerase)
- EGF (epidermal growth factor)
- EGR3 (early growth response 3)
- HNRNPA1 (heterogeneous nuclear ribonucleoprotein A1)
- IGF1 (insulin like growth factor 1)
- IL4 (interleukin 4)
- IL5 (interleukin 5)
- IL6 (interleukin 6)
- CXCL8 (C-X-C motif chemokine ligand 8)
- LEP (leptin)
- LTA (lymphotoxin alpha)
- NFKB1 (nuclear factor kappa B subunit 1)
- OPA1 (OPA1 mitochondrial dynamin like GTPase)
- PTH1R (parathyroid hormone 1 receptor)
- SET (SET nuclear proto-oncogene)
- SHBG (sex hormone binding globulin)
- SPTBN2 (spectrin beta, non-erythrocytic 2)
- TAC1 (tachykinin precursor 1)
- TGFB1 (transforming growth factor beta 1)
- TGFBR2 (transforming growth factor beta receptor 2)
- TRP-TGG3-1 (tRNA-Pro (anticodon TGG) 3-1)
- TRPC3 (transient receptor potential cation channel subfamily C member 3)
- TRPC6 (transient receptor potential cation channel subfamily C member 6)
- TRPV1 (transient receptor potential cation channel subfamily V member 1)
- LZTR1 (leucine zipper like post translational regulator 1)
- SMC1A (structural maintenance of chromosomes 1A)
- SYNGAP1 (synaptic Ras GTPase activating protein 1)
- SIRT1 (sirtuin 1)
- FTO (FTO alpha-ketoglutarate dependent dioxygenase)
- DDTL (D-dopachrome tautomerase like)
